# autosomal dominant isolated macrothrombocytopenia 2

Organism: Rattus norvegicus
Source: Alliance of Genome Resources disease annotations
Evidence codes: IEA electronic annotation

A thrombocytopenia that is characterized by the finding of low platelet numbers and abnormally large platelets with irregular shapes that has material basis in heterozygous mutation in the TUBA8 gene on chromosome 22q11.

Associated genes (1):
- Tuba8 (tubulin, alpha 8): implicated via orthology, IEA based on TUBA8 (Hsa)

Identifier: DOID:0060995
Synonyms: Isolated Macrothrombocytopenia 2, Autosomal Dominant; MACTHC2; TUBA8-RELATED CONDITION
Parent terms: is a autosomal dominant disease; is a Isolated Macrothrombocytopenia
